Phenotype: nuclear import: decreased
Species: Saccharomyces cerevisiae S288C
Database: Saccharomyces Genome Database phenotype annotations
Description: Transport of proteins or RNAs into or out of the nucleus.

Genes whose perturbation gives this phenotype (22):
- NTF2 (Ran GTPase-binding protein NTF2): conditional, classical genetics, elevated temperature (36°C), Npl3p remains in the cytoplasm rather than being imported into the nucleus; same phenotype observed  PMID:8702493
- KAP114 (karyopherin KAP114): null, classical genetics PMID:12456659
- NUP116 (FG-nucleoporin NUP116): conditional, classical genetics, semi-permissive temperature (30°C) PMID:8557738
- NUP49 (FG-nucleoporin NUP49): conditional, classical genetics, elevated temperature (37°C) PMID:7813444
- UBC9 (E2 SUMO-conjugating protein UBC9): conditional, classical genetics, GFP-Mga2 nuclear import significantly inhibited at 37°C PMID:19150434
- PFY1 (profilin): conditional, classical genetics, permissive temperature, large reduction in the active import of NLS-β-Gal-GFP into the nucleus, relative to wt at room tempe PMID:38048555; conditional, classical genetics, permissive temperature, reduction in the nuclear import of Gsp1p relative to wt at room temperature and further amplified at PMID:38048555; conditional, classical genetics, permissive temperature, reduction in the active import of NLS-β-Gal-GFP into the nucleus, relative to wt at both room temper PMID:38048555; 5 more
- PSE1 (importin PSE1): conditional, classical genetics, elevated temperature (37°C) PMID:11352936; repressible, classical genetics, accumulates in the cytoplasm after depletion of Pse1p PMID:20348449; conditional, classical genetics, elevated temperature (37°C), similar defects observed when a wildtype PSE1 allele was treated with nocodazole PMID:23177738; 3 more
- REI1 (Rei1p): null, classical genetics, pre-60S factors Arx1p, Tif6p, and ALb1p accumulate in the cytoplasm PMID:16651379
- SRP1 (karyopherin alpha): conditional, classical genetics, elevated temperature (37°C) PMID:11352936; conditional, classical genetics, elevated temperature (37°C) PMID:21463458; conditional, classical genetics, elevated temperature (38°C) PMID:22718905
- MTR10 (mRNA transport regulator MTR10): conditional, classical genetics, elevated temperature (37°C) PMID:11352936; null, classical genetics, reduction in nuclear levels and elevation of cytosolic levels of Nis1p PMID:30341817
- NSP1 (FG-nucleoporin NSP1): conditional, classical genetics, elevated temperature (37°C) PMID:2112428
- UIP4 (Uip4p): null, classical genetics, large defect in import of NLS-GFP; ~40% of cells display partial or complete nuclear exclusion, indi PMID:35171083; overexpression, classical genetics, severe defect in import of NLS-GFP PMID:35171083
- KAP123 (karyopherin KAP123): null, classical genetics PMID:11352936; repressible, classical genetics, accumulates in the cytoplasm upon depletion of Kap123p PMID:20348449; null, classical genetics, nuclear localization almost completely abrogated PMID:30341817; 1 more
- NPL4 (nuclear protein localization protein 4): conditional, classical genetics, elevated temperature (37°C), ~48% of cells accumulate significant amounts of invertase in the cytoplasm after 3 hours PMID:8930904; conditional, classical genetics, elevated temperature (37°C), ~42% of cells accumulate significant amounts of invertase in the cytoplasm after 3 hours PMID:8930904
- RNA1 (GTPase-activating protein RNA1): conditional, classical genetics, elevated temperature (36°C), reporter mislocalized to the cytoplasm PMID:7657689; conditional, classical genetics, elevated temperature (37°C), cytoplasmic accumulation observed PMID:11352936
- TPS2 (trehalose-phosphatase TPS2): null, classical genetics, glucose-containing nitrogen starvation media, decrease in the nitrogen starvation-induced nuclear translocation of Msn2p PMID:32240040; null, classical genetics, glucose-containing nitrogen starvation media, decrease in the nitrogen starvation-induced nuclear translocation of kinase inactive Rim15p PMID:32240040
- RIM15 (protein kinase RIM15): null, classical genetics, glucose-containing nitrogen starvation media, decrease in the nitrogen starvation-induced nuclear translocation of Msn2p PMID:32240040
- YRB1 (Ran GTPase-binding protein YRB1): conditional, classical genetics, elevated temperature (37°C) PMID:7489726
- NUP1 (FG-nucleoporin NUP1): null, classical genetics, elevated temperature (37°C), nuclear localization signal containing reporter accumulates in the cytoplasm PMID:16118201
- NAP1 (histone chaperone NAP1): null, classical genetics PMID:12456659
- SXM1 (Sxm1p): null, classical genetics PMID:11352936
- KAP95 (karyopherin beta): conditional, classical genetics, elevated temperature (37°C) PMID:21463458
